# increased optokinetic reflex

Organism: Mus musculus
Source: Mouse Genome Informatics, Mammalian Phenotype annotations of single-gene genotypes

increase in the nystagmus or deviation of the eyes in response to stimulation of the visual system by movement

Genes whose perturbation gives this phenotype (1):
- Prdm13 (PR domain containing 13): Prdm13<tm1.2Tfur>/Prdm13<tm1.2Tfur> PMID:25995483

Identifier: MP:0014642
Synonyms: increased OKR
Parent terms: is a abnormal optokinetic reflex
